# MP_ABNORMAL_SYNAPTIC_VESICLE_READILY_RELEASABLE_POOL_SIZE

Organism: Mus musculus
Source: MSigDB 2026.2.Mm, Mammalian Phenotype Ontology

any anomaly in the quantity of synaptic vesicles in the pool that are the first to be released as a result of chemical or electrical stimulation

Members (8):
- Erc2 (ELKS/RAB6-interacting/CAST family member 2)
- Cltb (clathrin light chain B)
- Bsn (bassoon)
- Clta (clathrin light chain A)
- Stx1b (syntaxin 1B)
- Unc13a (unc-13 homolog A)
- Nedd4 (neural precursor cell expressed, developmentally down-regulated 4)
- Cdh2 (cadherin 2)

Exact source: MP:0014709
